Compounds and their targets, DrugCentral
Organism: Hydrogenovibrio crunogenus (strain XCL-2)

acetazolamide: Carbonic anhydrase, alpha family (Q31FD6; pKi 8.37; unclassified)
brinzolamide: Carbonic anhydrase, alpha family (Q31FD6; pKi 8.38; unclassified)
celecoxib: Carbonic anhydrase, alpha family (Q31FD6; pKi 6.01; unclassified)
dichlorphenamide: Carbonic anhydrase, alpha family (Q31FD6; pKi 7.61; unclassified)
dorzolamide: Carbonic anhydrase, alpha family (Q31FD6; pKi 8.15; unclassified)
ethoxzolamide: Carbonic anhydrase, alpha family (Q31FD6; pKi 8.39; unclassified)
hydrochlorothiazide: Carbonic anhydrase, alpha family (Q31FD6; pKi 6.53; unclassified)
mafenide: Carbonic anhydrase, alpha family (Q31FD6; pKi 6.7; unclassified)
methazolamide: Carbonic anhydrase, alpha family (Q31FD6; pKi 7.58; unclassified)
sulfanilamide: Carbonic anhydrase, alpha family (Q31FD6; pKi 6.2; unclassified)
sulpiride: Carbonic anhydrase, alpha family (Q31FD6; pKi 6.06; unclassified)
sultiame: Carbonic anhydrase, alpha family (Q31FD6; pKi 6.37; unclassified)
topiramate: Carbonic anhydrase, alpha family (Q31FD6; pKi 6.11; unclassified)
valdecoxib: Carbonic anhydrase, alpha family (Q31FD6; pKi 6.28; unclassified)
zonisamide: Carbonic anhydrase, alpha family (Q31FD6; pKi 6.39; unclassified)
